GO term: microtubule stabilizing activity
Species: Xenopus tropicalis
Database: Gene Ontology annotations
Description: A protein-containing complex stabilizing activity that prevents dissociation of microtubules.
Identifier: GO:0140778
Parent terms: is a protein-containing complex stabilizing activity
Aspect: molecular function
Evidence codes: IBA biological aspect of ancestor

Genes annotated directly (3):
- map4 (microtubule associated protein 4): enables, IBA
- map2 (microtubule associated protein 2): enables, IBA
- mapt (microtubule associated protein tau): enables, IBA
